Organism: Homo sapiens
Source: CellMarker 2.0
Tissue: Brain
Condition: normal

Marker genes (6):
- TGFB1 (transforming growth factor beta 1): experiment (PMID 33936093)
- CSF1R (colony stimulating factor 1 receptor): experiment (PMID 33936093)
- CCL163: experiment (PMID 33936093)
- IL10 (interleukin 10): experiment (PMID 33936093)
- CD163 (CD163 molecule): experiment (PMID 21737148, 32577755)
- MRC1 (mannose receptor C-type 1): reported as CD206; experiment (PMID 32577755)

Cell type: M2 macrophage, Brain
Cell Ontology: CL:0000890
Papers: Parenchymal accumulation of CD163+ macrophages/microglia in multiple sclerosis brains. Journal of neuroimmunology 2011 (PMID 21737148) | Molecular signature of slowly expanding lesions in progressive multiple sclerosis. Brain : a journal of neurology 2020 (PMID 32577755) | SAMD9 Is Relating With M2 Macrophage and Remarkable Malignancy Characters in Low-Grade Glioma. Frontiers in immunology 2021 (PMID 33936093)
